# telomere maintenance via telomere lengthening

Organism: Canis lupus familiaris
Source: Gene Ontology annotations
Aspect: biological process
Evidence codes: IBA biological aspect of ancestor; IEA electronic annotation

Any process that contributes to the maintenance of proper telomeric length and structure by affecting and monitoring the activity of telomeric proteins and lengthening the telomeric DNA.

Genes annotated directly (5):
- TERF2IP (TERF2 interacting protein): involved in, IBA; IEA
- DCLRE1B (DNA cross-link repair 1B): involved in, IEA
- CTC1 (CST telomere replication complex component 1): involved in, IEA
- STN1 (STN1 subunit of CST complex): involved in, IBA; IEA
- RAD51 (RAD51 recombinase): involved in, IEA

Further genes annotated to more specific terms (10):
- ACD (ACD shelterin complex subunit and telomerase recruitment factor)
- DKC1 (dyskerin pseudouridine synthase 1)
- HMBOX1 (homeobox containing 1)
- NHP2 (NHP2 ribonucleoprotein)
- RAD50 (RAD50 double strand break repair protein)
- TEP1 (telomerase associated protein 1)
- TERF1 (telomeric repeat binding factor 1)
- TERT (telomerase reverse transcriptase)
- WRAP53 (WD repeat containing antisense to TP53)
- XRCC5 (X-ray repair cross complementing 5)

Identifier: GO:0010833
Parent terms: is a telomere maintenance
Child terms with annotated genes: telomere maintenance via telomerase (10)
